Relations of Homo sapiens STN1 in MSigDB transcription factor motif sets, through Pathway Commons

STN1 has its expression controlled by CEBPA; JUN; SP3.